# macropinocytosis

Organism: Homo sapiens
Source: miEAA, miRPathDB GO Biological process mature

microRNAs (1):
hsa-miR-124-3p
